# abnormal compact bone volume

Organism: Mus musculus
Source: Mouse Genome Informatics, Mammalian Phenotype annotations of single-gene genotypes

any anomaly in the amount of space occupied by compact bone tissue in the skeleton

Genes whose perturbation gives this phenotype (1):
- Ppard (peroxisome proliferator activator receptor delta): Ppard<tm1Dsvg>/Ppard<tm1Dsvg> PMID:25279796

Further genes annotated to more specific terms (17):
Sost Mims1 Lgals3 Notch2 Gsk3b Slc10a7 Npffr2 F2r Jak1 Stat1 Fgfr3 Galnt3 Gata1 Thra Ighm Postn Prdm5

Identifier: MP:0010963
Synonyms: abnormal cortical bone volume
Parent terms: is a abnormal compact bone morphology; is a abnormal bone volume
Child terms with annotated genes: increased compact bone volume (10); decreased compact bone volume (7)
